Organism: Rattus norvegicus
Source: Alliance of Genome Resources disease annotations
Evidence codes: IEA electronic annotation

Associated genes (1):
- Vrk1 (VRK serine/threonine kinase 1): implicated via orthology, IEA based on VRK1 (Hsa)

Disease: pontocerebellar hypoplasia type 1A
A pontocerebellar hypoplasia that is characterized by central and peripheral motor dysfunction, hypotonia, spasticity and failure to thrive, has material basis in homozygous or compound heterozygous mutation in the VRK1 gene.
Identifier: DOID:0060265
Synonyms: PCH1A; pontocerebellar hypoplasia with anterior horn cell disease; pontocerebellar hypoplasia with infantile spinal muscular atrophy
Parent terms: is a autosomal recessive disease; is a pontocerebellar hypoplasia type 1
